# Oligodendrocyte precursor cell, Embryonic brain

Organism: Homo sapiens
Source: CellMarker 2.0
Tissue: Embryonic brain
Condition: normal

Marker genes (1):
- PDGFRA (platelet derived growth factor receptor alpha): experiment (PMID 34737447)

Cell Ontology: CL:0002453
Papers: Interneuron origin and molecular diversity in the human fetal brain. Nature neuroscience 2021 (PMID 34737447)
